# Cluster of differentiation, Blood

Organism: Mus musculus
Source: singleCellBase
Tissue: Blood

Markers, PMID 31149730 (6):
- Cd200 (CD200 molecule)
- Lamp1 (lysosomal-associated membrane protein 1)
- Lamp2 (lysosomal-associated membrane protein 2)
- Bst2 (bone marrow stromal cell antigen 2)
- Cd47 (CD47 antigen (Rh-related antigen, integrin-associated signal transducer))
- Cd63 (CD63 antigen)

Papers: Single-cell transcriptomes of murine bone marrow stromal cells reveal niche-associated heterogeneity
